# ERBB2 signaling pathway

Organism: Homo sapiens
Source: Gene Ontology annotations
Aspect: biological process
Evidence codes: IBA biological aspect of ancestor; IDA direct assay; IEA electronic annotation; IMP mutant phenotype; TAS traceable author statement

The series of molecular signals initiated by binding of a ligand to the tyrosine kinase receptor ERBB2 on the surface of a cell. The pathway ends with regulation of a downstream cellular process, e.g. transcription. ERBB2 receptors are themselves unable to bind to ligands, but act as a signal-amplifying tyrosine kinase within a heterodimeric pair.

Genes annotated directly (4):
- PTPRR (protein tyrosine phosphatase receptor type R): involved in, IMP PMID:21724833
- CPNE3 (copine 3): involved in, IDA PMID:20010870; IBA
- NRG1 (neuregulin 1): involved in, IDA PMID:9553078
- ERBB2 (erb-b2 receptor tyrosine kinase 2): involved in, IEA

Genes annotated directly: involved in, TAS (4):
CUL5, PTK6, SRC, STUB1

Further genes annotated to more specific terms (14):
AREG BTC EGF EGFR ERBB3 ERBB4 EREG HBEGF MAP2K1 MAPK1 MAPK3 MYOC RAF1 TGFA

Identifier: GO:0038128
Synonyms: ERBB2 signalling pathway; HER2 signaling pathway; NEU signaling; receptor tyrosine-protein kinase erbB-2 signaling pathway
Parent terms: is a ERBB signaling pathway
Child terms with annotated genes: ERBB2-ERBB3 signaling pathway (8); ERBB2-EGFR signaling pathway (8); ERBB2-ERBB4 signaling pathway (5)
